Organism: Homo sapiens
Source: Harmonizome dataset WikiPathways Pathways 2024
Set type: pathway
Association: protein-pathway associations from curated pathways
Measurement: association by literature curation

Genes (138):
ABCC4 AHI1 ANKS1B ARHGAP10 ARHGAP15 ARHGDIG ARHGEF9 ARX ASTN1 BAZ1A BCAS3 BCOR BMP4 BMPR1A BOC C1GALT1 CAP2 CCDC88C CCL2 CDH6 CDH8 CDON CELSR2 CLDN11 CLVS1
CTBP1 CTNNA2 CTNNB1 CTNND2 DMD EDA EDA2R ELOVL2 ELOVL4 FGFR2 FHL2 FOXA2 FOXL1 FYN FZD4 FZD5 FZD8 GAS2L1 GATA6 GLB1 GLI3 GRAMD1B GREB1 H2BC9 HDAC10
HDAC6 HESX1 HMGB2 JAKMIP1 JUP KCNK10 KIFC3 KRT6A LDB2 LHX1 LY6E MAFB MECP2 MKS1 MYC MYORG MZF1 NARS2 NF2 NFATC1 NLGN1 NLK NR2F2 NUMA1 OGT
PAN2 PAX3 PAX6 PDE7A PGM1 PHF8 PI4KA PIM1 PLCXD3 PLXNA2 PODXL POU2F2 PPARD PPFIBP2 PRKAG2 PTPN13 PTPRB RAB8B RGMA RHPN1 RIT1 ROR2 RRBP1 SCHIP1 SDCBP
SERPINB6 SGSM3 SHH SIX6 SKIL SMAD4 SMURF1 SNCA SOCS2 SORCS1 SOX2 SPRY2 ST8SIA4 STC1 STX16 TBL1X TCF3 TCF7L1 TFAP2A TFAP2C TLE5 TNFRSF11B TOX3 TRIM33 TRPM2
TSC22D1 TSKU TTC14 UBTF VAX2 WDR44 WNT1 YJU2B ZBTB16 ZBTB2 ZBTB7B ZFHX4 ZNF219

Gene set: Ectoderm differentiation
Link: https://www.wikipathways.org/pathways/WP2858.html
